# activin receptor binding

Organism: Homo sapiens
Source: Gene Ontology annotations
Aspect: molecular function
Evidence codes: IBA biological aspect of ancestor; IEA electronic annotation; IPI physical interaction

Binding to an activin receptor.

Genes annotated directly (4):
- FKBP1A (FKBP prolyl isomerase 1A): enables, IPI with ACVR1B (part of negative regulation of activin receptor signaling pathway) PMID:16720724
- SMAD6 (SMAD family member 6): enables, IEA
- SMAD7 (SMAD family member 7): enables, IPI with ACVR1B (part of negative regulation of activin receptor signaling pathway) PMID:16720724; IEA
- SMURF1 (SMAD specific E3 ubiquitin protein ligase 1): enables, IPI with ACVR1B (part of negative regulation of activin receptor signaling pathway) PMID:16720724

Genes annotated directly: enables, IBA (4):
- CFC1 (cryptic, EGF-CFC family member 1)
- CRIPTO3 (cripto, EGF-CFC family member 3)
- CRIPTO (cripto, EGF-CFC family member)
- CFC1B (cryptic, EGF-CFC family member 1B)

Further genes annotated to more specific terms (3):
INHBA, MAGI2, NODAL

Identifier: GO:0070697
Parent terms: is a transmembrane receptor protein serine/threonine kinase binding
Child terms with annotated genes: type I activin receptor binding (2); type II activin receptor binding (2)
